# exercise-induced bronchoconstriction

Organism: Drosophila melanogaster
Source: Alliance of Genome Resources disease annotations
Evidence codes: IEA electronic annotation

An intrinsic asthma that is characterized by narrowing of the airways during or shortly after exercise.

Associated genes (1):
- TkR99D (Tachykinin-like receptor at 99D): implicated via orthology, IEA based on TACR1 (Hsa)

Identifier: DOID:0080821
Synonyms: Exercise-Induced Asthma; exercise-induced asthmas; Exercise Induced Bronchospasm; exercise-induced bronchospasms
Parent terms: is a intrinsic asthma
